Disease: granulomatosis with polyangiitis
Species: Xenopus laevis
Database: Alliance of Genome Resources disease annotations
Description: An autoimmune disease that is characterized by necrotizing granulomatous inflammation of the upper and lower respiratory tract, glomerulonephritis, vasculitis, and the presence of antineutrophil cytoplasmatic autoantibodies (ANCAs) in patient sera, and is located in lung, located in kidney, located in skin resulting from an autoimmune attack by antineutrophil cytoplasmic antibodies against small and medium-size blood vessels.
Identifier: DOID:12132
Synonyms: necrotizing respiratory granulomatosis; Wegener's granulomatosis; Wegener's syndrome; Wegener granulomatosis; Wegener granulomatosis, formerly; WG
Parent terms: is a autoimmune disease of blood; is a interstitial lung disease; is a skin disease; is a kidney disease; is a Anti-Neutrophil Cytoplasmic Antibody-Associated Vasculitis
Evidence codes: IEA electronic annotation

Associated genes (11):
- cd36.L (CD36 molecule (CD36 blood group) L homeolog): marker via orthology, IEA based on CD36 (Hsa)
- cd36.S (CD36 molecule (CD36 blood group) S homeolog): marker via orthology, IEA based on CD36 (Hsa)
- cd40lg.L (CD40 ligand (TNF superfamily, member 5, hyper-IgM syndrome) L homeolog): marker via orthology, IEA based on CD40LG (Hsa)
- cd40lg.S (CD40 ligand (TNF superfamily, member 5, hyper-IgM syndrome) S homeolog): marker via orthology, IEA based on CD40LG (Hsa)
- ctla4.L (cytotoxic T-lymphocyte associated protein 4 L homeolog): implicated via orthology, IEA based on CTLA4 (Hsa)
- ctla4.S (cytotoxic T-lymphocyte associated protein 4 S homeolog): implicated via orthology, IEA based on CTLA4 (Hsa)
- igf1.L (insulin like growth factor 1 L homeolog): marker via orthology, IEA based on IGF1 (Hsa)
- igf1.S (insulin like growth factor 1 S homeolog): marker via orthology, IEA based on IGF1 (Hsa)
- il10.L (interleukin 10 L homeolog): implicated via orthology, IEA based on IL10 (Hsa)
- il10.S (interleukin 10 S homeolog): implicated via orthology, IEA based on IL10 (Hsa)
- vtn.L (vitronectin L homeolog): implicated via orthology, IEA based on VTN (Hsa)
